Organism: Macaca mulatta
Source: Gene Ontology annotations
Aspect: biological process
Evidence codes: IEA electronic annotation

Genes annotated directly (2):
- REXO2 (RNA exonuclease 2): involved in, IEA
- SUPV3L1 (Suv3 like RNA helicase): involved in, IEA

GO term: mitochondrial RNA surveillance
The set of processes involved in identifying and degrading defective or aberrant RNAs that takes place in the mitochondrion.
Identifier: GO:2000827
Synonyms: aberrant RNA catabolic process in mitochondria; aberrant RNA catabolic process in mitochondrion; RNA quality control in mitochondria; RNA quality control in mitochondrion; RNA surveillance in mitochondria
Parent terms: is a mitochondrial RNA catabolic process; is a cytoplasmic RNA surveillance
Child terms with annotated genes: mitochondrial ncRNA surveillance (1); mitochondrial mRNA surveillance (1)
